Organism: Mus musculus
Source: miEAA, miRPathDB GO Biological process mature

microRNAs (2):
- mmu-miR-142a-5p
- mmu-miR-186-5p

microRNA set: regulation of branching involved in salivary gland morphogenesis
